Signature: HeadandNeck_Cloos06_103genes
Species: Homo sapiens
Database: GeneSigDB
Description: Supplementary Table S2 - Genes with a differential expression between mutagen sensitive and insensitive lymphoblastoid cell lines.
Tissue: Head and Neck Cancer
Study organism: Human
Platform: Custom cDNA Array
Source paper: PMID 16513838, TableS21

Genes (103):
ADARB1, ADGRB3, AP1M2, ARSF, BMP1, BNIP3L, BUB1, CABP2, CCNA1, CCR1, CCR8, CD36, CDCA8, CDK19, CDY1, COL4A3, CREB5, DLG5, DNM1, DSCAM, DUSP4, EBNA1BP2, EDAR, EIF3A, FANCL,
FGF11, GMEB1, GNAT1, GNG7, GRIA1, GRK1, GSTT2, H2BC8, HBG1, HEBP2, HOOK1, IGF2BP1, KCNJ14, KCNJ6, KCNMB1, LAMA5, LSM4, LSP1, LZTS1, MAGEC2, MED17, MEN1, MLLT10, MLN, MSRA,
MTCP1, MTRF1, MTTP, MYO7A, NDUFB4, NEFL, NFE2L2, NTS, NUMB, OR5I1, PDE9A, PDLIM5, PDS5B, PHOX2B, PLG, PNKP, PPAT, PPP1R2, PRPSAP1, PSEN2, PTGER4, RAB2A, RASA2, RBMY1A1, RBP1,
RBPJ, RELB, RHOB, RPL6, SEC22C, SEPTIN7, SETMAR, SIX4, SLC24A1, SLC25A27, SLC33A1, SMO, SORBS3, SP100, STAM, STX11, TAOK3, TCERG1, TCF19, TFF2, TGFB3, TIMM13, TNFSF9, TRIM29, TSPAN31,
USP47, VSNL1, ZNF177
